Retinal Pigment Epithelial Cell Eye Human
Homo sapiens, Enrichr library CellMarker 2024

Set type: marker genes of a cell type
Resource: http://bio-bigdata.hrbmu.edu.cn/CellMarker/

Genes (17):
- TIMP3 (TIMP metallopeptidase inhibitor 3)
- RGL4 (ral guanine nucleotide dissociation stimulator like 4)
- CRYAB (crystallin alpha B)
- PLTP (phospholipid transfer protein)
- CST3 (cystatin C)
- BEST1 (bestrophin 1)
- SERPINF1 (serpin family F member 1)
- PMEL (premelanosome protein)
- ENPP2 (ectonucleotide pyrophosphatase/phosphodiesterase 2)
- TYR (tyrosinase)
- VEGFA (vascular endothelial growth factor A)
- CRABP1 (cellular retinoic acid binding protein 1)
- TTR (transthyretin)
- HNRNPH1 (heterogeneous nuclear ribonucleoprotein H1)
- RLBP1 (retinaldehyde binding protein 1)
- TYRP1 (tyrosinase related protein 1)
- RPE65 (retinoid isomerohydrolase RPE65)
